Organism: Mus musculus
Source: Enrichr library Allen Brain Atlas
Set type: genes expressed above or below the brain average in a brain structure
Resource: http://www.brain-map.org/

Up-regulated or higher (301):
Zfx, Fermt3, Axin2, Rcsd1, Srgap1, Ctnnd1, Rab37, Ptpn3, Dct, Zbp1, Ptpn14, Lingo2, Drc4, Septin10, C11ORF88, Lman1l, Adamts3, Ctnnbip1, Or4c3, Ankrd34c, Trpc3, Gabrg3, Zfp428, Sik3, Ankrd52,
Cyld, Gabrd, Sh3d19, Rbm45, Lpar6, Zfp804a, Adgrf1, Tbk1, Rdh12, Ankrd23, Gpr12, Tox, Tcf7l2, Ptpn4, Ttc24, Vwc2, Avp, Rad50, Mrps25, Cntn4, LHFP, Fryl, Ero1b, Agfg1, SLCO1A2,
Tgds, Tm7sf3, Ly6g6c, Rnf6, Col12a1, Ppp4r4, Msto1, Arl3, Tbck, Chst8, Prox1, Ramp3, Kcna4, Marco, Ccdc136, Dhx35, Adamts15, Inpp5a, Tanc1, Cnksr3, Zfp423, Acsl3, Gli1, C4ORF50, Pakap,
Flnb, LOC102288414, Ppard, Cacna1c, C7ORF62, Ptp4a3, Amotl1, Elmo1, Osbpl5, Hes3, Hmmr, Tspan14, Atp11a, Mrps28, Ntng1, Arid5b, Pdp1, Col25a1, Capn10, Gbx2, Plekhg1, Mcub, Lrrtm1, Gsto2, Tlr9,
Gtf2ird1, Zap70, Ppm1n, Stx5a, Grm4, Cxcl5, Oxr1, Ndc80, Snx31, Gdf11, Hjv, Adarb2, Galnt17, Grm1, Oxsr1, Kcnc2, Gpr4, Endou, Crb1, Shisa9, Chst10, Sntb1, Scai, Trpm6, Fign,
Socs6, Zdhhc22, Amt, Rreb1, Or10q1, Ddah1, Smtnl2, Pik3c3, Gask1a, Galk2, Eml1, Ankrd6, Esyt2, Rflnb, Adarb1, Zfhx3, Necab1, Sdk2, Grid2ip, Tektl1, Abhd12b, SLC35E2B, Rora, Cacnb2, Rasl11a,
Gabra4, Prkg2, Avpi1, Myo1b, Nkd1, Vangl1, Nt5dc3, Ccdc28a, Ddhd1, 2510039O18Rik, St6galnac3, Rtl3, Bank1, Tafa4, Mrpl49, Slc1a5, Phka2, Samd5, Grb14, Sufu, Epha1, Dus4l, Shisal1, Casp2, Ccdc134,
Stmn4, Kcnj12, Pappa2, C17ORF70, Creg1, Adamts19, Snx29, Styxl2, Irag1, Ndst1, Gjc1, Rims2, Fam20c, Pmvk, Pou5f2, Fras1, Mthfs, Gna13, Vgll2, Mrps7, Plcb4, Trpm2, Rest, Bpifb4, B4galt5,
Prkch, Zmynd19, Rab3c, Nrip3, Ascl2, Fbxo36, C1qtnf7, Phlpp1, Sptlc2, Cenpi, Cit, Zfp473, Sh3bp4, Tgfb1, Mettl8, Kif13a, Anapc7, C9ORF142, Gss, Fem1c, Lef1, Spen, Tm4sf20, Secisbp2l, Cdan1,
Tlk2, Cacng5, Lrtm2, Cr1l, Synpo2l, Nherf1, Cnn2, Ybey, Maob, Cdh4, Timp3, C4ORF51, L1cam, Bmal1, Pde7b, Cspp1, Rims3, Hdac8, Dixdc1, Hrh3, Slitrk6, Rgs16, Zmat4, Shc3, C2ORF72,
Cwh43, Dpysl5, Gbx1, Fah, Fgf7, Stard6, Iyd, Elf1, Tmem150a, Bok, Eml3, Inpp4b, Ttc19, Syt9, Cacna1g, Clvs1, TNFRSF10A, Grin2d, Sub1, Tox3, Trim14, Shox2, Igsf21, Slc23a2, Adra2b,
Slc29a1, Oprm1, C2ORF88, Shc1, Ehmt2, Clmn, Or6a2, Tnnt1, Eps8l2, Dkk2, Thsd7b, Osbpl3, Map3k11, Nfatc1, Ppp2r5d, Afap1, Foxa2, Slc29a2, Gpc1, Gpr153, Prkcd, Ilk, Adgra1, Sgo2a, Xylt2,
Plekhh2

Down-regulated or lower (300):
Nptx1, Batf3, Gmppa, Gmfb, Brix1, Igsf3, Xk, Slc7a14, Htr6, DYNLT1, Trim38, Duoxa1, Gcgr, Lcmt1, Dnajc12, Tmem178, Parp16, Cavin2, Pdia3, TAS2R40, Naa10, Fam98a, Pan3, C2ORF80, Lgals4,
Iapp, Melk, Usp25, Lsm4, Vamp4, Bid, Lysmd2, Gse1, Prrx1, Trh, Mospd1, Rps6ka6, Jrk, Mex3a, Cbx3, Asphd2, Spns2, Gpx6, Tmem125, Lrrn4, Hdac7, Tulp4, Itprid1, Rpl35a, Cabp7,
Abca1, Fam168b, Chst15, Gtf2h2, Pla2g10, Prmt9, Sorcs1, Wdr27, Arl11, Slc38a7, Plaat3, Shroom2, Mfap1a, Trib2, Rax, Slc5a3, Acsm5, Fuz, ZNF567, Krt25, Ptger3, Dctd, Tnpo1, Gad1, Gmppb,
Rabl3, Apoa4, Pofut1, CXORF21, Cdkn2c, Rfk, Ghsr, Adcy3, Ubash3b, Ndufa8, C17ORF62, Esrp2, Crem, Socs5, Cyp39a1, Bpifc, Soat2, Phactr1, Zfp202, Galk1, Krt7, Adra1a, Garin1b, Aff4, Tmem218,
Col6a2, Lenep, Bach1, Nfu1, Manea, Cntnap4, Ceacam1, Ssr1, Nrap, Camp, Hmox1, Washc1, Slc26a8, Dio3, Kcnc4, Rasgef1c, Numa1, Trappc2l, Golt1a, Ncr1, Rcan1, Slc45a3, Zdhhc13, Hpca, Erbb4,
Upk1a, Rbbp8, Uba1, Stat5b, Aamp, Gpatch3, CYP4F8, Slc35b2, Nat2, Serpine1, Dmgdh, Gpr85, Arhgap22, Tmprss6, Bmp3, Slc9a5, Unc5a, Rps19, Wdr18, Smarcal1, Btn1a1, Kcnv2, G2e3, Zbtb25, Taf5,
B4galt6, Col6a1, Mfsd2b, Plcz1, Ada, Or51f2, Cip2a, Med9, Rps12, Tmem147, KRTAP13-2, Lrrc66, Aplnr, Sst, Ipmk, Guca2b, Mthfd2, Paip1, Fbn1, Ttll4, Pcdhb14, C17ORF67, Taf4b, Cbx5, Etv3,
L3mbtl4, Nccrp1, Ifng, Pipox, Gldn, Pcsk1, Ssbp2, Ap1g2, Mlc1, Rapgef4, ZNF184, Supt7l, C11ORF49, Mcrip2, Hycc1, Rbck1, Erlin2, Ptprk, Kcnk13, Ddx46, C8a, Slc6a15, Tnfrsf12a, P2ry12, Krt28,
Serpini1, Scg3, Cdc7, Or52b4, GZMH, Slc16a4, Brd8, Ccdc106, Thrsp, Pfkfb4, Slc19a2, Dpysl4, Tmeff1, Pcdh20, Fstl5, Exoc7, Rerg, Lgals2, Wdr62, Zdhhc20, Cnga2, Sinhcaf, Ngef, Slc32a1, Spef2,
Srgap3, Cby3, Glis2, Psmd10, Negr1, Or4b1, Nsmce1, Cftr, Lefty1, Sgcd, Erbb2, Ugp2, Adgrl2, Dpf2, Omd, Dcaf17, Zg16, Reln, Kcnip1, Cmbl, Clip4, Dnajb12, Htra1, Kifc1, Sfrp1,
Cygb, Afdn, Mageh1, Pkia, Crhr1, Clu, Penk, Sh3bp1, Ulk4, Pkp3, Entpd6, Irx4, Dhrs7, Elmod1, Umod, Pfkfb3, Pcp2, Dppa5a, Nhlrc3, Ddah2, Zc3hc1, Rnf185, Olfml2b, Mapre1, Mrps6,
Slc35h1, Adcy2, Bub1, Parm1, Col23a1, Sv2c, Scamp3, Trim42, Rpusd1, C8ORF37, Nudt22, Slc10a6, Gad2, Zcwpw2, Atp2b4, Otud6b, Hspa14, Cdh23, Cacna1h, Dner, Cdk2ap1, Cyth4, Thbs1, Fanca, Klhl32

Gene list: central part of MD
